Gene set: PMC7136464 F1
Species: Homo sapiens
Database: Enrichr library PFOCR Pathways 2023
Study: PMC7136464
Set type: genes read from a pathway figure of a published paper
Resource: https://pfocr.wikipathways.org/

Genes (9):
IFNAR1, IFNAR2, IFNGR1, IFNGR2, IRF9, JAK1, JAK2, STAT1, STAT2
